Organism: Caenorhabditis elegans
Source: WormBase anatomy annotations

Genes expressed here (3):
- pha-1 (F-box domain-containing protein;FTH domain-containing protein): WBPaper00002047
- hcp-3 (Histone H3-like centromeric protein hcp-3): uncertain, WBPaper00005281
- hlh-1 (Myoblast determination protein 1 homolog): WBPaper00001358; WBPaper00002044

Structure: Capppap
Embryonic cell of pedigree Capppap.
Identifier: WBbt:0006429
Parent terms: is a body wall muscle cell from C lineage; is a embryonic cell; is a DML muscle
